GO term: CMP biosynthetic process
Species: Drosophila melanogaster
Database: Gene Ontology annotations
Description: The chemical reactions and pathways resulting in the formation of CMP, cytidine monophosphate.
Identifier: GO:0009224
Synonyms: CMP anabolism; CMP biosynthesis; CMP formation; CMP synthesis
Parent terms: is a pyrimidine ribonucleoside monophosphate biosynthetic process; is a pyrimidine ribonucleotide biosynthetic process; is a CMP metabolic process
Aspect: biological process
Evidence codes: IEA electronic annotation

Genes annotated directly (2):
- Uck (Uridine-cytidine kinase): involved in, IEA
- dnk (deoxyribonucleoside kinase): involved in, IEA
